Relations of Homo sapiens DLGAP4-AS1 in curated interaction databases, through Pathway Commons

DLGAP4-AS1 interacts with TRIM25 (BioGRID) [PMID 29117863].